# CYP1A2

Organism: Homo sapiens
Source: Harmonizome dataset Pathway Commons Protein-Protein Interactions
Set type: interacting protein
Association: protein-protein associations from low-throughput or high-throughput protein-protein interaction data
Measurement: association by data aggregation

cytochrome P450, family 1, subfamily A, polypeptide 2. This gene encodes a member of the cytochrome P450 superfamily of enzymes. The cytochrome P450 proteins are monooxygenases which catalyze many reactions involved in drug metabolism and synthesis of cholesterol, steroids and other lipids. The protein encoded by this gene localizes to the endoplasmic reticulum and its expression is induced by some polycyclic aromatic hydrocarbons (PAHs), some of which are found in cigarette smoke. The enzyme's endogenous substrate is unknown; however, it is able to metabolize some PAHs to carcinogenic intermediates. Other xenobiotic substrates for this enzyme include caffeine, aflatoxin B1, and acetaminophen. The transcript from this gene contains four Alu sequences flanked by direct repeats in the 3' untranslated region. [provided by RefSeq, Jul 2008] (NCBI Entrez Gene Database, 1544)

Genes (3):
- POR (cytochrome p450 oxidoreductase)
- HNF4A (hepatocyte nuclear factor 4 alpha)
- CYB5A (cytochrome b5 type A)

Link: http://www.ncbi.nlm.nih.gov/gene/1544
